Organism: Homo sapiens
Source: Harmonizome dataset TISSUES Curated Tissue Protein Expression Evidence Scores
Set type: tissue
Association: protein-tissue associations by integrating evidence from manual literature curation
Measurement: association by literature curation

Genes (116):
ABI1, ACE, ADAMTS1, ADD2, AKAP12, ANGPT2, ANXA2, APOL2, APOL3, ARL1, ARL4A, ATP7A, ATRIP, BMAL2, CCN2, CD109, CDC5L, CDCA8, CDH5, CFLAR, CHST1, CHST2, COX7A2, CSGALNACT2, CXCR3,
DGKE, DGKZ, DOCK5, ECE1, EIF3M, EMCN, ERN1, ESM1, FADD, FBXO9, FGD6, FIBP, FLNB, FN1, FOCAD, FOSL1, FOSL2, GATA2, GNS, GP1BA, HERC6, HERPUD1, HHIP, ICAM2, IDS,
IFITM3, IL33, IRAK2, ITGA10, ITGA2, JAG1, JAM2, KCNIP2, KIF20A, LAMC1, LIPG, MED6, MMRN1, MYLK, NDOR1, NDRG1, NDST1, NOD1, OTOG, OTOGL, P4HA3, PDE4D, PDSS1, PLTP, PLXDC1,
POGLUT2, POLI, PPP3CC, PROCR, PTGS2, PTX3, RANBP1, RASD2, RIPK1, RIPK2, RORA, RPL5, S1PR1, SCARF1, SCD5, SCFD2, SELE, SKIL, SLC13A4, SMAD7, SNN, STYX, TACC2, TBXA2R, TGM2,
THBS1, TMEM204, TNFAIP1, TNFAIP2, TNFRSF25, TXNDC17, UBAC1, VCAM1, VCL, VWF, WDR26, ZNF211, ZNF419, ZNF580, ZNF71, ZRANB1

Gene list: endothelial cell
The main type of cell found in the inside lining of blood vessels, lymph vessels, and the heart. (BRENDA Tissue and Enzyme Source Ontology, BTO_0001176)
